Organism: Homo sapiens
Source: miEAA, GO Annotations mature

microRNAs (5):
hsa-miR-16-5p, hsa-miR-17-5p, hsa-miR-195-5p, hsa-miR-320a-3p, hsa-miR-34a-5p

microRNA set: positive regulation of cardiac muscle cell apoptotic process (GO:0010666)
